Transcription factor: ZNF611 (zinc finger protein 611)
Species: Homo sapiens
Database: ChEA3 tissue library, lung
Content: genes co-expressed with the factor in samples of this tissue

Co-expressed genes (300):
PABIR3, ZNF660, INKA2, GNL2, LCTL, RP11-753C18.8, H2AZP3, RP11-176H8.3, RP11-488C13.1, GCNA, RP11-483G21.3, MRPL49P1, KDM2B, KRTAP9-6, AIPL1, ZNF347, ZNF431, RTP1, AC092933.4, CHCHD5, PRSS27, RPL29P25, RP11-6J24.3, GRAMD4P3, TRIM63,
HDAC6, RPS23P6, ASB11, RP13-104F24.3, KARS1P3, RABL2B, SPATA31A7, VPS33B, ZNF763, GPRASP3, YPEL1, HTR7P1, AACS, ARID3B, CH507-9B2.9, KCNJ11, HCAR1, TERF1P5, GRIK1, DDX51, KCTD18, FRMPD1, ZNF283, ELOCP33, ZNF148,
CTXND1, SLC35A3, ART3, OSGEP, ZNF554, OAZ2, MTF1, KHDC1, WFDC8, MINDY2, RPL26P37, CREG2, HAVCR2, MSS51, ZNF724, ZCCHC9, RP11-566K19.12, SLC13A1, IAPP, MPV17L, RP11-77H9.1, CACNB3, BCL2L14, GINS4, CCDC62,
ACBD7, SAC3D1, LRRC57, AQP6, THNSL1, RP11-162A23.5, MYO18A, ZNF962P, CTD-2063L20.1, CCDC38, BCLAF3, ZNF70, NPAT, ZNF8, NCKAP5, AC016712.1, CASP9, RPAIN, AC025335.1, NT5DC3, GAL3ST1, ZFP82, CYP1A2, AGBL4, CLCN3P1,
AC005752.10, FEM1A, AC009967.3, ALG9, RP11-270M14.1, LIX1, RP11-796G6.1, STX7, TNFRSF13B, POLR2J2, CBX4, CLN3, AC016582.2, HAP1, TMPRSS12, RP11-32B5.1, TMEM44, HMGB1P39, RDH13, PDILT, MSH5, SVOP, SLC35G5, AC110926.4, GGT5,
KCNG4, RP11-451M19.2, SPRYD4, LY6G5B, DISP2, SLC25A16, IMP4, KLHL35, USP29, ZNF599, CEP112, PANO1, ZNF793, SYNPO2L, RPL21P106, AP000347.2, PKD1L2, AC022210.2, RPL24P2, YAF2, ZNF674, ZNF844, PCSK7, DCDC1, CATSPERG,
ORAI2, EBPL, LAT2, ZNF99, RP1-228H13.1, UEVLD, RP11-454F8.2, PAAF1, SLC30A8, RILPL1, RP11-382D8.5, FRG2, G6PC2, DNAJC5B, ZNF675, DNAJC28, FBXL8, RP11-586D19.1, HOGA1, HSPD1P6, RP11-209M4.1, SLC4A1AP, CHST12, ZNF396, ZNF773,
ZNF585B, MPLKIP, SLC6A16, SPATA31C1, ZNF788P, CYB5R5, DNAJC5G, MLIP, PEX26, RPL21P126, PACSIN3, PSMD10P2, HELB, ZBTB8B, HYAL4, SLC35E3, WDPCP, ZNF562, TCF23, VWC2, ZNF101, RP11-74M13.4, FBXW12, TTPAL, HCN1,
NANOG, FER1L5, RP1L1, C2orf15, GPALPP1, CDC20B, CDK19, ACAN, LYRM4, ZFP14, EFCAB11, P3H4, RAB42, LHFPL5, RBM20, NLRP8, RGMA, NIBAN3, CRYBB2P1, C12orf60, SPATA6L, RP11-307A17.2, RPL13AP3, RPL15P2, YWHAQP5,
CTC-281F24.3, XKR5, ZBTB8A, PRORSD1P, ZNF544, ZNF506, MYO15A, ZNF264, ZNF430, PPP5D1P, GFOD2, DNAJC24, ZNF665, KIAA2012, SLC13A5, BST1, ZNF785, DYNAP, ODAPH, FAM47E, F2RL3, C2orf81, PDZD7, SERPINA10, A1BG,
CCDC30, CNKSR3, PACRGL, CFAP97D1, HSFY2, LRRC37A17P, POFUT3, CCDC122, RPS6KA5, OPRM1, EFCAB6, VENTXP4, OPA3, GOSR1, P2RX5-TAX1BP3, ACOT11, METTL8, FAM227B, CTD-2206N4.4, ACP7, MCF2L2, RP5-1000K24.2, TMEM220, ZNF850, POTEC,
KCNB1, TRUB2, TCAF2, MTRFR, ZNF726, ZNG1F, TNNT2, ZNF519, CA6, AC005154.7, CIBAR1P2, ZNF257, RP11-731J8.1, KIR3DX1, CTC-559E9.6, EXOC3L2, HAMP, FAM186A, CA5B, EML6, TRIM73, CHRNA7, TBC1D32, FRRS1L, LSM11
